# Retinal dysplasia X-linked

Organism: Homo sapiens
Source: Enrichr library Rare Diseases AutoRIF ARCHS4 Predictions
Set type: genes associated with a disease
Resource: https://amp.pharm.mssm.edu/geneshot/

Genes (200):
ACIN1, ADRM1, AHCY, AKT1, AKT1S1, ALYREF, ANAPC2, ANKRD52, AP3D1, APH1A, ATAD3A, ATXN2L, BAG6, BSG, CAD, CALR, CARM1, CCAR2, CDC25A, CDC37, CDCA5, CDK16, CDT1, CHD4, CHERP,
CHTF18, CLASRP, CLUH, CMTR1, CNOT3, CPSF7, DAZAP1, DCAF15, DDX11, DDX54, DHX37, DOT1L, DUS1L, E2F1, EEF2, EIF3B, EIF4G1, EIF4H, EIF5A, ELK1, ENTR1, ERF, ESPL1, FBRSL1, FBXL19,
FOXM1, FUS, GANAB, GATAD2A, GCN1, GPS1, H2AX, HASPIN, HCFC1, HDGF, HIRA, HMGXB3, HNRNPAB, HNRNPL, HNRNPUL1, HUWE1, ILF3, INCENP, INPPL1, INTS1, IRAK1, KDM5C, KHSRP, KIFC1, KLF16,
LIG1, LMNB1, LMNB2, LONP1, LRRC59, MAFG, MAZ, MBD3, MCM2, MCM3, MCM4, MCM5, MCM7, MKI67, MOGS, MRPL12, MTA1, MYBBP1A, MYBL2, NACC1, NCAPD2, NCAPD3, NCAPG2, NCLN, NDOR1,
NELFB, NOC2L, NOP9, NPLOC4, NSD2, NSUN2, NT5DC2, NUP153, NUP188, NUP205, NUP210, PABPC4, PCNX3, PES1, PHF19, PHRF1, PKM, PKMYT1, POLD1, POLR2A, POLRMT, POM121, PPIF, PPM1G, PPP1R14B,
PPP5C, PPP6R1, PPRC1, PRCC, PRKCSH, PRPF19, PRPF8, PRR12, PRRC2A, PSMD3, PTBP1, RAB35, RANGAP1, RAVER1, RBM42, RCC2, REXO1, RNF40, RPTOR, RTEL1, SART1, SCAF1, SCRIB, SEC61A1, SENP3,
SETD1A, SF3A2, SGTA, SHMT2, SLC25A10, SLC4A2, SMARCD1, SMG5, SMPD4, SNRNP200, SNRPA, SPINDOC, SRCAP, SREBF2, SRRT, SRSF2, SSRP1, STIP1, STRN4, SUPT6H, SZRD1, TAF15, TAOK2, TCF19, TCF3,
TFDP1, THOP1, TMEM201, TOMM40, TRAF7, TRAP1, TRIM28, TRMT61A, TRRAP, U2AF2, UBA1, UBE2M, UBE2S, UBQLN4, UBTF, UPF1, USP5, VARS1, VCP, WDR5, XAB2, YBX1, ZMYND19, ZNF598, ZNF768
